Kinase: CIT (citron rho-interacting serine/threonine kinase)
Organism: Homo sapiens
Source: KEA3, prePPI library
Content: binding partners predicted by PrePPI

Interacting proteins (583):
AAK1 ABL1 ABL2 ABTB2 ACVR1 ACVR1C ACVR2B ADCK5 AKT1 AKT2 AMHR2 ANKRD27 ANKRD28 ANKRD34B ANKRD37 ANKRD50 ANKRD52 ANKRD65 ANLN APP ASPM ASZ1 ATM AURKA AURKB
AURKC BARD1 BCAR1 BCR BIRC5 BLK BLM BMPR1B BMPR2 BMX BOD1 BORA BRAF BRCA1 BRCA2 BTK BTRC BUB1 BUB1B CABLES1 CABLES2 CAD CAMK1 CAMK2A CAMK2B
CAMK2D CAMK2G CAMK4 CAMKK1 CAMKK2 CAMKV CASK CBL CCNA1 CCNA2 CCNB1 CCNB2 CCND1 CCND2 CCND3 CCNE1 CCNE2 CCNF CCNG1 CCNG2 CCNK CCNT1 CCNY CD28 CD2AP
CDC20 CDC25A CDC25B CDC25C CDC37 CDC42BPA CDC6 CDC7 CDCA2 CDCA3 CDCA8 CDK1 CDK10 CDK11A CDK11B CDK13 CDK14 CDK15 CDK16 CDK18 CDK2 CDK20 CDK3 CDK4 CDK5
CDK5R1 CDK5R2 CDK6 CDK7 CDK8 CDK9 CDKL2 CDKL3 CDKL4 CDKN2A CDKN2C CDT1 CENPE CENPF CENPO CEP55 CETN2 CHAF1A CHEK1 CHEK2 CHUK CILK1 CIP2A CIT CKAP2L
CKAP5 CKS1B CKS2 CLK2 CLK4 CLSPN CLTC CPAP CSNK1A1 CSNK1A1L CSNK1D CSNK1E CSNK1G1 CSNK1G2 CSNK1G3 CSNK2A1 CSNK2A2 CSNK2A3 CTNNB1 CUL1 CUL3 CUL7 DAPK1 DAPK2 DAPK3
DAXX DCLK1 DCLK2 DDX11 DDX3X DEPDC1B DIPK1B DISC1 DLG4 DLGAP5 DMPK DSCC1 DSN1 DTL DYRK1A DYRK1B DYRK3 EGFR EIF2AK1 EIF2AK2 EIF4A3 ELAVL1 EML4 EP300 EPHA10
EPHA2 EPHA4 EPHA6 EPHB2 ERBB3 ERN2 ESPL1 ESR1 EXO1 EZH2 EZR FANCA FANCD2 FBXO5 FGFR2 FGFR4 FKBP4 FOXM1 FRK FYN GABPB1 GAS2L3 GIT1 GNB1 GPANK1
GRB2 GRIN1 GRIN2D GRK1 GRK2 GRK5 GRK6 GSK3A GSK3B GTSE1 GUCY2C GUCY2F H2AX HAUS8 HDAC1 HDAC2 HDAC6 HECW2 HGS HIPK1 HIPK2 HIPK3 HIPK4 HMMR HSPA4
HUNK IGF1R IKBKB IKBKE ILF3 ILK INCENP INSR INTS2 IRAK1 IRAK4 ITK JAK1 JAK2 JAK3 KALRN KDM4B KIF11 KIF15 KIF18A KIF22 KIF23 KIF2C KIFC1 KIT
KNL1 KNTC1 KPNA2 KSR1 KSR2 LATS1 LATS2 LIG1 LIMK1 LIMK2 LLGL2 LMTK1 LRRK1 LTK LYN MACF1 MAD2L1 MADD MAK MAP2K1 MAP2K2 MAP2K3 MAP2K6 MAP2K7 MAP3K1
MAP3K10 MAP3K11 MAP3K13 MAP3K14 MAP3K19 MAP3K2 MAP3K20 MAP3K21 MAP3K3 MAP3K4 MAP3K5 MAP3K7 MAP3K8 MAP4K1 MAP4K3 MAP4K5 MAPK1 MAPK11 MAPK15 MAPK3 MAPK4 MAPK6 MAPK8 MAPKAPK2 MAPKAPK5
MAPRE1 MAPRE3 MARK1 MARK2 MARK3 MAST1 MAST2 MAST3 MAST4 MASTL MATK MCM2 MCM3 MCM7 MELK MIB1 MINK1 MIS18BP1 MKI67 MKNK1 MKNK2 MLH1 MND1 MOK MRE11
MSH6 MUSK MYC MYL12A MYLK MYLK3 MYLK4 MYO3B NCAPD2 NCAPD3 NCAPG NCAPG2 NCAPH NDC80 NEDD1 NEK1 NEK10 NEK2 NEK3 NEK4 NEK5 NEK6 NEK8 NEK9 NIM1K
NLK NOTCH1 NOTCH2 NOTCH3 NOTCH4 NPR1 NRBP1 NRBP2 NUF2 NUMA1 NUP43 NUSAP1 OBSCN OBSL1 OIP5 OXSR1 PAK1 PAK2 PAK3 PAK4 PAK6 PARD3 PBK PDGFRB PDIK1L
PDPK1 PDPK2P PFAS PHKG1 PHKG2 PIK3R4 PIM1 PIM3 PIN1 PKDCC PKIA PKMYT1 PKN1 PKN3 PLK1 PLK2 PLK3 PLK4 PLK5 PLS3 PNCK POC1A POLE POLQ PPFIA2
PPFIA4 PPP1CA PPP1CC PPP2CA PRC1 PRKAA1 PRKAA2 PRKAB1 PRKACA PRKACB PRKAR1B PRKAR2A PRKAR2B PRKCA PRKCB PRKCD PRKCE PRKCG PRKCI PRKCQ PRKCZ PRKD1 PRKD2 PRKD3 PRKDC
PRKG2 PRKY PRP4K PRR11 PSKH1 PSKH2 PSMC3IP PSMD1 PSMD4 PSRC1 PTK2 PTK2B PTK6 PTTG1 PXK RAC1 RAC3 RACGAP1 RAD21 RAD51 RAD54L RAF1 RAN RASA1 RBBP4
RBBP7 RCC1 RCC2 RHNO1 RHOA RHOB RHOC RIOK3 RIPK3 RND3 ROCK1 ROCK2 ROR1 RPA1 RPS6KA1 RPS6KA2 RPS6KA4 RPS6KA5 RPS6KB1 RPS6KB2 RPS6KC1 RPS6KL1 SACK1D SBK1 SBK2
SCYL1 SCYL2 SCYL3 SEH1L SFN SGK2 SGK3 SGO1 SGO2 SIK1 SIK3 SIN3A SKA1 SKA3 SLITRK1 SLK SMAD3 SMARCA4 SMC1A SMC2 SMC3 SMC4 SMPD3 SPAG5 SPC24
SPC25 SPDL1 SPEG SRC SRPK1 SRPK2 SRSF1 STAT1 STAT3 STK11 STK17B STK24 STK25 STK26 STK3 STK32B STK32C STK33 STK35 STK38 STK38L STK4 STMN1 SUMO2 SYMPK
TACC3 TAOK1 TAOK2 TBCK TEC TERF1 TERF2 TEX14 TGFBR1 TGFBR2 TICRR TK1 TLK1 TNIK TNKS TNNI3K TOP1 TOP2A TP53 TPR TPX2 TRAF2 TRAF6 TRIB1 TRIB2
TRIB3 TRIM28 TRIP13 TTBK1 TTBK2 TTK TUBB UBE2C UBE2I UBR2 ULK2 ULK3 USH1G USP28 VCP VRK1 VRK2 VRK3 WEE1 WEE2 WNK2 WNK3 XRCC2 YES1 YWHAB
YWHAE YWHAG YWHAH YWHAQ YWHAZ ZAP70 ZNF706 ZWILCH
